Organism: Homo sapiens
Source: DisGeNET, all sources
Class: Disease or Syndrome

Score 0.1 to 0.3 (1):
GJB2

Score below 0.1, mostly text-mined (12):
GJB3, GJA1, GJB6, GJB4, COL11A1, COCH, MYO7A, UCN, CDH23, DFNA47, MIR96, GRXCR2

Disease: Inherited hearing loss
UMLS: C0859886
